Disease: paraganglioma
Species: Danio rerio
Database: Alliance of Genome Resources disease annotations
Description: A pheochromocytoma that arises in extraadrenal sympathetic ganglia.
Identifier: DOID:0050773
Synonyms: CBT1; chemodectoma; chemodectomas; Extra-Adrenal Paraganglioma; Extra-Adrenal Paragangliomas; extra-adrenal sympathetic paraganglioma
Parent terms: is a autosomal dominant disease; is a pheochromocytoma
Child terms with annotated genes: Carney-Stratakis syndrome (4); Hereditary Paraganglioma-Pheochromocytoma Syndromes (8)
Evidence codes: IEA electronic annotation; TAS traceable author statement

Associated genes (10):
- cdkn1bb (cyclin dependent kinase inhibitor 1Bb): implicated via orthology, IEA based on Cdkn1b (Rno)
- sdhb (succinate dehydrogenase complex, subunit B, iron sulfur (Ip)): implicated, TAS (rmc200) PMID:33156815; TAS (rmc200) PMID:34680273 | implicated via orthology, IEA based on SDH2 (Sce), SDHB (Hsa), sdhb-1 (Cel)
- vegfab (vascular endothelial growth factor Ab): marker via orthology, IEA based on VEGFA (Hsa)
- vegfaa (vascular endothelial growth factor Aa): marker via orthology, IEA based on VEGFA (Hsa)
- sdhda (succinate dehydrogenase complex, subunit D, integral membrane protein a): implicated via orthology, IEA based on SDH4 (Sce), SDHD (Hsa), SHH4 (Sce), Sdhd (Mmu)
- sdhc (succinate dehydrogenase complex, subunit C, integral membrane protein): implicated via orthology, IEA based on SDHC (Hsa), Sdhc (Mmu), mev-1 (Cel)
- sdha (succinate dehydrogenase complex, subunit A, flavoprotein (Fp)): implicated via orthology, IEA based on SDH1 (Sce)
- sdhdb (succinate dehydrogenase complex, subunit D, integral membrane protein b): implicated via orthology, IEA based on SDH4 (Sce), SDHD (Hsa), SHH4 (Sce), Sdhd (Mmu)
- sdhaf3 (succinate dehydrogenase complex assembly factor 3): implicated via orthology, IEA based on SDH7 (Sce)
- sdhaf2 (succinate dehydrogenase complex assembly factor 2): implicated via orthology, IEA based on SDH5 (Sce)

Further genes annotated to more specific terms (2):
- dlst (dihydrolipoamide S-succinyltransferase)
- slc25a11 (solute carrier family 25 member 11)
